Organism: Xenopus laevis
Source: Xenbase phenotype annotations

Genes whose perturbation gives this phenotype (2):
- pou5f3.2.L (POU class 5 homeobox 3, gene 2 L homeolog): morpholino injection PMID:26660397
- pou5f3.2.S (POU class 5 homeobox 3, gene 2 S homeolog): morpholino injection PMID:26660397

Phenotype: increased apoptosis in blastopore lip
An increased occurrence of apoptotic process in blastopore lip.
Identifier: XPO:0133577
